intermediate filament bundle assembly
Homo sapiens, Harmonizome dataset GO Biological Process Annotations 2023

The formation of the bundles of intermediate filaments. Intermediate filament-associated proteins (IFAPs) cross-link intermediate filaments with one another, forming a bundle or a network, and with other cell structures, including the plasma membrane. The organization of intermediate filaments and their supportive function in various cells types depends in large part on their linkage to other cell structures via IFAPs. (Gene Ontology, GO_0045110)

Link: http://amigo.geneontology.org/amigo/term/GO_0045110
Set type: biological process
Association: gene-biological process associations from curated gene annotations
Measurement: association by literature curation

Genes (8):
- BBLN (bublin coiled coil protein)
- EPPK1 (epiplakin 1)
- KRT14 (keratin 14)
- NEFH (neurofilament heavy chain)
- NEFL (neurofilament light chain)
- NEFM (neurofilament medium chain)
- PKP1 (plakophilin 1)
- PKP2 (plakophilin 2)
